Transcription factor: ZNF396 (zinc finger protein 396)
Species: Homo sapiens
Database: ChEA3, ARCHS4 co-expression library
Content: the 300 genes whose expression follows the factor's most closely across public RNA-seq samples

Co-expressed genes (300):
CA5A, FAM221A, ZNF713, ZBTB8B, ZNF793, ZNF556, TCF23, TSLIG3C, NPFFR1, AP4S1, HCAR1, GTF2IRD2, C5AR2, KIR3DX1, TMEM266, TRIM73, MORN3, OR7D2, TLCD2, HERC2P5, ZNF774, HERC2P8, ZNF665, ADGRD2, NMNAT1,
PKD1L2, ZBTB8A, OLA1P3, ZNF674, ZNF554, IZUMO2, RBM22P2, CATSPERG, MPV17L, MRPS17P1, PDE4C, ZNF506, ZNF716, ACBD7, MCF2L2, SPIRE2, GEMIN6, PCDHB1, ZNF891, KIF6, FAM227A, LRRC74B, SLC35E3, SLC9A4, CCDC122,
MOGAT3, RPS6KA5, BCAS4, RILPL1, SLC26A8, PPP5D1P, U2AF2, TMEM105, NMTRS-TGA3-1, IGHD1-1, IGHD1-14, IGHD1-20, IGHD1-26, IGHD1-7, IGHD1OR15-1A, IGHD1OR15-1B, IGHD2-21, IGHD4-11, IGHD4-17, IGHD4-23, IGHD4-4, IGHD4OR15-4A, IGHD4OR15-4B, IGHD5-12, IGHD5-18,
IGHD5-24, IGHD5-5, IGHD5OR15-5A, IGHD5OR15-5B, IGHD6-13, IGHD6-19, IGHD6-25, IGHD6-6, IGHD7-27, IGHVIII-22-2, TRBD1, TRDD1, TRDD2, TRDD3, TRIM60P10Y, PGBD4, ELOCP4, PSPN, MTND3P3, IGHD3OR15-3A, IGHD3OR15-3B, KRTAP5-14P, TSPY21P, ZNF382, ELOCP13,
FBXO48, RHBG, IDO2, LRRC57, PRR19, NEK5, NUGGC, YWHAEP2, PCDHA4, PDZD7, TSPY16P, ZNF785, LRRC36, XPNPEP3, LRTOMT, ATP1A4, IGHD2OR15-2A, IGHD2OR15-2B, WTIP, ZNF383, GTF2IP7, ELOCP9, MTND4P30, TMEM192, CCNB3P1,
P2RX5-TAX1BP3, AMD1P4, CDY8P, ZNF26, TOGARAM2, ATXN7L3, DAND5, TCEANC2, STMND1, RPS6P20, HNRNPA1P54, CNR2, STPG1, GANAB, SH2D3A, ZBTB3, CLN3, TSPAN10, PLEKHD1, MTND3P20, OPA3, ZNF431, RDH13, ZNF320, ZNF850,
USHBP1, ZNF70, ZBTB25, TMEM68, ACOT11, DAPK2, TRIM72, HINFP, SLC36A2, CYP27C1, KCTD19, ZNF829, FAAP24, PDCD6IPP2, SLC52A1, EFCAB12, MTFMT, PLA2G4C, EIF4G1, TERB1, ZNF843, MANSC1, ZNF527, FOXL2NB, ZNF99,
CNKSR3, CFAP74, IFT22, BNIP3P28, ABHD1, LRRD1, OLA1P2, F2RL3, PXMP4, CATIP, TMEM213, BLTP2, OPHN1, GALR1, PCDHGA6, LHFPL5, HYKK, MOGS, SLC25A45, IGKV2D-36, ELOCP10, ELOCP34, SLC14A2, XKR9, SPINK9,
SLC25A16, CFAP92, RNFT2, CA5B, PDE11A, NOP9, CEACAM22P, UPF1, BCL2L14, METTL21A, USP9YP24, NFE2L1, GABPB2, WFDC1, ZNF8, PRRC2A, ZKSCAN3, FAM153CP, ASB18, TMEM212, PCDHA9, LRRC59, DMC1, ZNF385C, CFAP221,
APH1A, NACC1, PCDHGA8, SPATA6L, SMG5, PRPF19, SZRD1, HDGF, ISY1-RAB43, BNIP3P37, CRIPTOP1, IHO1, FER1L5, PABIR3, ZNF726, TRAF7, POLN, CRPPA, KCNG4, INGX, ADAMTSL3, PTGES3L, DLEU1, ZDHHC24, SCLY,
HTN1, PTGR2, ASPA, FRMPD1, NCMAP, KRT42P, SEC61A1, PAAF1, LINC02210, ELOCP33, CFAP69, CCDC30, INO80C, UBXN2A, KCNJ5, GPR82, ORC4, SLC27A5, MGAT4C, BCL2L15, ZNF490, CABP4, HELB, ABCA9, BRK1P2,
RAB35, ZNF969P, HNRNPL, SPACA6, DCDC1, CYP3A43, HOGA1, MINK1, ALG14, ZNF557, PCBD2, KDM5C, MPLKIP, RAD23B, TRIM28, FAM168B, UQCRHL, OPRD1, SFXN2, HAP1, ZDHHC5, INPPL1, ZNF273, MAS1, HDLBP
